Organism: Homo sapiens
Source: Harmonizome
Protein domains predicted for gene products based on sequence similarity to known domain signatures

Phosphatidylethanolamine-binding, conserved site: PEBP1, PEBP4
Tyrosine-protein phosphatase non-receptor type 23: PTPN23
Nucleoside diphosphate kinase, active site: NME1, NME2, NME3, NME4, NME6
Clathrin adaptor, beta-adaptin, appendage, Ig-like subdomain: AP1B1, AP2B1
Ribosomal protein L38e: RPL38
Alpha-crystallin, N-terminal: CRYAB, HSPB6, LOC102724652
2Fe-2S ferredoxin, iron-sulphur binding site: AOX1, SDHB, XDH
Glial cell line-derived neurotrophic factor receptor, alpha 1: GFRA1
Spindle associated: CDK5RAP2, PDE4DIP
Inhibitor of growth protein 2: ING2
tRNA (guanine-N-7) methyltransferase, Trmb type: METTL1
Potassium channel, voltage-dependent, beta subunit, KCNAB3: KCNAB3
Protein N-terminal asparagine amidohydrolase: NTAN1
NADH dehydrogenase [ubiquinone] (complex I), alpha subcomplex, subunit 6: NDUFA6
Secretin precursor: SCT
Antigen peptide transporter 2: TAP2
Mediator complex, subunit Med19, metazoa: MED19
CD99 antigen-like protein 2: CD99, CD99L2, XG
Alpha-adducin: ADD1
Myxococcus cysteine-rich repeat: COLQ, PAPPA, PAPPA2
Neurogenic locus Notch 2: NOTCH2
OST-HTH/LOTUS domain: MARF1, TDRD5, TDRD7
Ribosomal protein L17: MRPL17
Thiamin pyrophosphokinase, vitamin B1-binding domain: TPK1
FAD synthetase with the MoaB/Mog domain: FLAD1
Lysyl oxidase: LOX, LOXL1, LOXL2, LOXL3, LOXL4
Ribosomal protein L7/L12: MRPL12
Kank N-terminal motif: KANK1, KANK2, KANK3, KANK4
Aminomethyltransferase/Dimethylsulfonioproprionate demethylase DmdA: AMT
Crontonase, C-terminal: AUH, ECH1, ECHDC2, HIBCH

Collection: InterPro Predicted Protein Domain Annotations
